postsynaptic neurotransmitter receptor cycle (GO:0099630)
Mus musculus, miEAA, GO Annotations indirect mature

microRNAs (26):
mmu-miR-1195, mmu-miR-139-5p, mmu-miR-1843b-5p, mmu-miR-1894-3p, mmu-miR-190a-5p, mmu-miR-3082-5p, mmu-miR-3089-5p, mmu-miR-30e-5p, mmu-miR-3108-5p, mmu-miR-329-3p, mmu-miR-362-3p, mmu-miR-382-5p, mmu-miR-466f-3p, mmu-miR-466i-3p, mmu-miR-466q, mmu-miR-467f, mmu-miR-5135, mmu-miR-539-5p, mmu-miR-665-3p, mmu-miR-669c-3p, mmu-miR-7018-3p, mmu-miR-7023-3p, mmu-miR-7068-3p, mmu-miR-759, mmu-miR-764-3p,
mmu-miR-804
